# spastic ataxia 8

Organism: Xenopus laevis
Source: Alliance of Genome Resources disease annotations
Evidence codes: IEA electronic annotation

A spastic ataxia that is characterized by onset of primarily motor dysfunction within the first year of life and that has material basis in homozygous mutation in the NKX6-2 gene on chromosome 8q21.

Associated genes (2):
- nkx6-2.L (NK6 homeobox 2 L homeolog): implicated via orthology, IEA based on NKX6-2 (Hsa)
- nkx6-2.S (NK6 homeobox 2 S homeolog): implicated via orthology, IEA based on NKX6-2 (Hsa)

Identifier: DOID:0080252
Synonyms: NKX6-2-RELATED CONDITION; NKX6-2-RELATED DISORDERS; spastic ataxia 8, autosomal recessive, with hypomyelinating leukodystrophy; SPAX8
Parent terms: is a autosomal recessive disease; is a spastic ataxia; is a leukodystrophy
